# Congenital Visceral Steatosis

Organism: Mus musculus
Source: Rat Genome Database disease ontology annotations
Evidence codes: IMP mutant phenotype

Genes annotated directly (1):
- Adk (adenosine kinase): IMP PMID:11997462

Identifier: DOID:9003574
Synonyms: congenital fatty liver disease; fatal neonatal hepatic steatosis; fatty metamorphosis of viscera; white liver disease
Parent terms: is a steatotic liver disease
